GO term: facial nerve structural organization
Species: Macaca mulatta
Database: Gene Ontology annotations
Description: The process that contributes to the act of creating the structural organization of the facial nerve. This process pertains to the physical shaping of a rudimentary structure. This sensory and motor nerve supplies the muscles of facial expression and the expression and taste at the anterior two-thirds of the tongue. The principal branches are the superficial ophthalmic, buccal, palatine and hyomandibular. The main trunk synapses within pterygopalatine ganglion in the parotid gland and this ganglion then gives of nerve branches which supply the lacrimal gland and the mucous secreting glands of the nasal and oral cavities.
Identifier: GO:0021612
Synonyms: facial nerve structural organisation
Parent terms: is a cranial nerve structural organization; part of facial nerve morphogenesis
Aspect: biological process
Evidence codes: IEA electronic annotation

Genes annotated directly: involved in, IEA (5):
EGR2 NRP2 PLXNA3 PLXNA4 SEMA3F
